UAUACAA
Gallus gallus, miEAA, miRBase Seed family mature

microRNAs (3):
- gga-let-7a-3p
- gga-let-7f-3p
- gga-let-7k-3p
